transposable element silencing by mRNA destabilization
Mus musculus, Gene Ontology annotations

A transposable element silencing mechanism in which mRNAs transcribed from transposons are targeted for degradation.

Identifier: GO:0141008
Synonyms: post-transcriptional retrotransposon silencing
Parent terms: is a transposable element silencing; is a mRNA destabilization
Aspect: biological process
Evidence codes: IMP mutant phenotype; ISO sequence orthology; ISS sequence or structural similarity

Genes annotated directly (5):
- Piwil2 (piwi-like RNA-mediated gene silencing 2): involved in, IMP PMID:18922463
- Tut4 (terminal uridylyl transferase 4): involved in, ISS; ISO
- Piwil4 (piwi-like RNA-mediated gene silencing 4): involved in, IMP PMID:18922463
- Mov10 (Mov10 RISC complex RNA helicase): involved in, ISS; ISO
- Tut7 (terminal uridylyl transferase 7): involved in, ISS; ISO
